Organism: Nakaseomyces glabratus CBS 138
Source: Gene Ontology annotations
Aspect: cellular component
Evidence codes: IEA electronic annotation

Genes annotated directly: part of, IEA (7):
- CAGL0C02959g
- CAGL0I01562g
- CAGL0H03938g
- CAGL0E06204g
- STV1 (H(+)-transporting V0 sector ATPase subunit a)
- CAGL0M00660g
- CAGL0J00627g

GO term: proton-transporting V-type ATPase, V0 domain
A protein complex that forms part of a proton-transporting V-type ATPase and mediates proton transport across a membrane. The V0 complex consists of at least four different subunits (a,c,d and e); six or more c subunits form a proton-binding rotor ring.
Identifier: GO:0033179
Parent terms: is a proton-transporting two-sector ATPase complex, proton-transporting domain; part of proton-transporting V-type ATPase complex
